# GCM2 (GCM transcription factor 2)

Organism: Homo sapiens
Source: ChEA3 tissue library, lung
Content: genes co-expressed with the factor in samples of this tissue

Co-expressed genes (300):
EIF4A3P1, RP11-23A22.1, RP11-427G18.1, CNN2P11, ATG3P1, CYCSP4, RP11-359P18.7, BCRP8, OR8G3, AL133244.1, RPS24P18, ZNF736P11Y, OR8D1, RCN1P1, TXNP2, PYDC1, TRGVB, PHKBP1, OR51V1, RP11-22C11.1, CH17-39B16.2, RPS7P3, RP11-690G19.4, RP11-108N13.1, RP11-754I20.3,
NOP56P1, RP4-655L22.4, RPL12P6, OR6Q1, CTB-33G10.1, RP11-60C6.6, CTD-2282P23.1, IL17B, H3-4, OTC, SPDYE1, DGKE, FRG2KP, WNT10A, RIGI, STARD6, RP11-474L23.3, SPDYE18, RP11-1042B17.1, OR2AG2, C20orf204, GSTO3P, CICP24, CRK, COX7A2P2,
ZNF76, RPS3AP49, OR1AB1P, FYRD1, UNC93B5, AC073465.3, RP11-651P23.2, RP11-154D3.1, POTEM, RPS27AP1, AC090154.1, CTD-3214H19.4, SLCO6A1, ZNF496, SPDYE15, LRP5L, MTCO3P39, AC136289.1, REST, PNPLA5, KCNN2, ADAM5, AC010287.1, RP11-177B4.1, SMURF1,
POU2F1, PPIAP32, HNRNPA1P8, RP11-141C7.5, BRD7P2, RP11-307O1.1, RPL27AP, RP11-760D2.13, RNF41, YWHAEP7, RP11-534L20.4, RP11-12M9.3, DEUP1, CTD-2267D19.4, TUBB8P6, CIROZ, MPC2, MPHOSPH9, NDE1P2, AC074019.2, AC009120.8, RPS10P16, RPL7AP11, RSBN1L, RPL9P18,
RPL21P122, SPDYE2, RGN, TMPRSS7, MTATP8P2, CLUL1, TRIM51BP, OSER1, RP11-289I10.2, CCT6P2, PRR5, FAM178B, BCAS2, AC023491.2, MTFP1, LURAP1, COPS8P2, COPS6, ZNF157, RP11-1016B18.1, RELCH, WNT9B, RP11-589F5.4, PPM1D, TPRXL,
C2CD2, EIF5AP4, RP11-85G20.2, PPIAP14, TMEM108, IL10, POM121L7P, NDST3, RPS17P2, CEP192, C20orf144, C2orf80, RP11-488L18.4, RPL23AP87, OR10V3P, ZNF707, AC008759.1, PGAM1P5, RP1-182O16.1, SPDYE21, RPL9P7, NEURL1, RP11-339B9.1, ZNF366, AL354828.2,
JMY, RP11-347J14.4, RP11-314A20.1, ABHD1, FRMD1, RP13-580B18.1, AMDHD2, LRRC19, CDH12, OTUD6A, EIF3EP2, TMEM160, SUPT20HL1, NLRP12, AIRE, CPB1, MTND4P30, FAM106A, GAPDHP62, DIRAS2, CLLU1, TNFSF13, ETNPPL, AC104634.3, FAR2P3,
THPO, TRIM7, RP11-396M11.1, XXBAC-BCX105G6.12, KLKP1, HECW1, MIA2, RPS3AP44, RP11-421N8.1, AC016708.2, EPS15, AC079922.2, AC004824.1, AC004824.2, NBEAP1, SLC36A3, C1QTNF2, LMNTD1, KCNJ14, BPNT2, NOG, AGMAT, MYCBPAP, RP11-99A14.1, BCL2L2-PABPN1,
CTD-2547L16.3, RP11-36C20.1, PYGM, B3GALT1, SLC37A1, AC013474.4, AP000662.9, ARF5, RP11-175B9.3, AL365202.1, RPS2P48, STPG1, RP11-793H13.10, RP11-164N20.2, GOLGA2P5, HAO2, ZCWPW2, PBOV1, TTLL10, RP11-48B14.1, YWHAQP5, RPL21P134, KRT18P59, MROH8, SIGLEC8,
DOC2A, SLC12A3, RP3-499B10.3, ZNF345, PECR, CLEC17A, AL353898.1, RP11-73B8.1, CCNT1, PSMD10P2, LPAL2, FAM9C, MTRNR2L2, CTC-575D19.1, POU5F1B, BOLL, CTD-2370N5.3, PRMT9, TAF9B, CTF1, MEI4, PIWIL3, NYAP1, ZNF716, ZNF674,
PNLIPRP1, COPS8, GNAL, MPP4, HSP90AA2P, CHEK2, LRRN4CL, SRRD, SLC24A2, PLEKHD1, ZNF234, BX255923.2, RP11-30K9.1, AC004129.9, DNAJC5B, PLA2G4B, RP11-551L14.4, KCNE1, RP11-229P13.2, LPCAT4, RP11-118F2.2, ZNF595, RP11-597D13.7, RP5-882O7.4, CTC-329H14.1,
CCDC60, KAT2B, AL353662.1, TRIM61, RPL9P25, RABGEF1, CD22, GAPDHP71, SPATA33, CTD-2331H12.8, AIF1, CRACR2A, SLC24A1, RP11-51O6.1, GIPR, DZANK1, AL596220.1, JHY, SLC51A, AP003419.11, CRIPTO3, RP11-386I23.1, ELMOD3, CTD-2290C23.1, RNF5P1
